male response to hermaphrodite variant
Caenorhabditis elegans, WormBase phenotype annotations

Any variation in the response by the male to a hermaphrodite after initial contact following mate finding compared to control. In C. elegans the male stops forward locomotion, presses the ventral side of his tail against his partner's body, and begins moving backward along the hermaphrodite. Male response behavior is initiated when sensory neurons located in the rays of his tail contact a potential mate.

Identifier: WBPhenotype:0004030
Parent terms: is a male mating variant; is a sexually dimorphic mechanosensation variant
Child terms with annotated genes: male response to contact defective (26)

Genes whose perturbation gives this phenotype (9):
- cwp-5 (Coexpressed With Polycystins): (allele) WBPaper00036024
- F20C5.11 (uncharacterized protein): (allele) WBPaper00028448
- kap-1 (Kinesin-associated protein): (allele) WBPaper00028448
- klp-11 (Kinesin-like protein): (allele) WBPaper00028448
- lov-1 (Location of vulva defective 1): (allele) WBPaper00024944
- osm-3 (Osmotic avoidance abnormal protein 3): (allele) WBPaper00028448
- pkd-2 (Polycystin-2): (allele) WBPaper00004854
- stam-1 (Signal transducing adapter molecule 1): (allele) WBPaper00030801
- tax-6 (Serine/threonine-protein phosphatase 2B catalytic subunit): (allele) WBPaper00027106

Further genes annotated to more specific terms (23):
che-3, daf-10, nphp-1, pdf-1, pdfr-1, mab-21, cod-3, cil-5, asg-2, ccpp-1, nphp-4, asb-1, kin-3, cil-7, lov-3, daf-19, osm-1, xbx-1, atp-2, osm-5, klp-6, kin-10, osm-6
